microRNA set: HOXB6
Species: Homo sapiens
Database: miEAA, NPInter mature

microRNAs (58):
hsa-miR-1237-3p hsa-miR-1283 hsa-miR-129-2-3p hsa-miR-129-5p hsa-miR-1304-5p hsa-miR-138-2-3p hsa-miR-139-3p hsa-miR-145-3p hsa-miR-146a-3p hsa-miR-146b-3p hsa-miR-149-3p hsa-miR-185-3p hsa-miR-187-3p hsa-miR-196a-3p hsa-miR-196b-3p hsa-miR-199a-3p hsa-miR-199b-3p hsa-miR-22-3p hsa-miR-30c-1-3p hsa-miR-30c-2-3p hsa-miR-31-5p hsa-miR-3121-3p hsa-miR-3123 hsa-miR-3129-5p hsa-miR-3150a-3p
hsa-miR-3163 hsa-miR-3184-3p hsa-miR-3188 hsa-miR-376a-3p hsa-miR-376b-3p hsa-miR-376c-3p hsa-miR-423-5p hsa-miR-4268 hsa-miR-4270 hsa-miR-4279 hsa-miR-4282 hsa-miR-4303 hsa-miR-4306 hsa-miR-4307 hsa-miR-4314 hsa-miR-4316 hsa-miR-450b-3p hsa-miR-455-3p hsa-miR-4644 hsa-miR-466 hsa-miR-485-3p hsa-miR-495-3p hsa-miR-5195-3p hsa-miR-520d-3p hsa-miR-524-3p
hsa-miR-544b hsa-miR-608 hsa-miR-612 hsa-miR-665 hsa-miR-6884-5p hsa-miR-769-3p hsa-miR-877-3p hsa-miR-92a-1-5p
